Organism: Mus musculus
Source: Gene Ontology annotations
Aspect: cellular component
Evidence codes: IDA direct assay

Genes annotated directly (1):
- Rsph4a: part of, IDA PMID:32203505

GO term: radial spoke head 2
The portion of the radial spoke 2 that is orthogonal to the elongated stalk and which projects towards the central pair of microtubules within the ciliary axoneme.
Identifier: GO:0120337
Synonyms: radial spokehead 2
Parent terms: is a radial spoke head; part of radial spoke 2
